Set: oprl1
Species: Homo sapiens
Database: Harmonizome dataset GeneRIF Biological Term Annotations
Description: opiate receptor-like 1. The protein encoded by this gene is a G protein-coupled receptor whose expression can be induced by phytohemagglutinin. The encoded integral membrane protein is a receptor for the 17 aa neuropeptide nociceptin/orphanin FQ. This gene may be involved in the regulation of numerous brain activities, particularly instinctive and emotional behaviors. A promoter for this gene also functions as a promoter for another gene, regulator of G-protein signalling 19 (RGS19), located on the opposite strand. Three transcript variants encoding the same protein have been found for this gene. [provided by RefSeq, Jan 2011] (NCBI Entrez Gene Database, 4987)
Set type: biological term
Association: gene-biological term associations from literature-supported statements describing functions of genes
Measurement: association by literature curation

Genes (3):
- ALDH1A1 (aldehyde dehydrogenase 1 family member A1)
- OPRL1 (opioid related nociceptin receptor 1)
- RGS19 (regulator of G protein signaling 19)
